QRICH1 (Homo sapiens): relations recorded in MSigDB transcription factor motif sets

QRICH1 has its expression controlled by CREB1; E4F1; EGR1; EGR2; EGR3; EGR4; FOXA1; FOXC1; FOXI1; HIF1A; MAZ; MYB; NR3C1; PAX4; RFX1; SP1; XBP1; ZBTB14.